Organism: Mus musculus
Source: miEAA, GO Annotations indirect mature

microRNAs (13):
mmu-miR-136-5p, mmu-miR-149-5p, mmu-miR-17-5p, mmu-miR-200b-3p, mmu-miR-200c-3p, mmu-miR-26a-5p, mmu-miR-340-5p, mmu-miR-362-5p, mmu-miR-369-3p, mmu-miR-374b-5p, mmu-miR-429-3p, mmu-miR-539-5p, mmu-miR-9-5p

microRNA set: distal dendrite (GO:0150002)
